Organism: Gallus gallus
Source: miEAA, miRBase Seed family mature

microRNAs (1):
- gga-miR-7441-5p

microRNA set: UGAGGAG
